Organism: Mus musculus
Source: Institute of Bioinformatics, Enrichment Map gene sets
Note: members projected from human orthologs

Genes (422):
Cd59b, Il17rd, Pkp3, Map2k2, Pdpk1, Limd1, Dsp, Cc2d1a, Mapk9, Smu1, Anxa1, Grb10, Snx5, Pard3, Appl1, Epn3, Tyk2, Vav3, Spry1, Prkx, Myl12b, Garem1, Hipk3, Ldha, Plekha6,
Met, Epn2, Tagln2, Rps10, Insr, Antxr1, Rps6ka1, Cav1, Irs2, Pias3, Pik3cb, Ephb3, Pdzd11, Epha2, Itgb4, Phpt1, Socs3, Actr2, Abl1, Myo6, Rbbp7, Foxo1, Atp5f1c, Dab2, Rela,
Abi1, Git2, Nos3, Ephb4, Adam17, Magi1, Vasp, Prkd1, Asap3, Elk1, Plekha5, Ddx3x, Ddx6, Cdv3, Pkm, Tln1, Slc5a5, Acp1, Prkcz, Bad, Bcar3, Ap2b1, Sfpq, Peak1, Pld2,
Ptpn18, Flot2, Hip1, Mink1, Prkaa1, Cavin1, Col17a1, Prkaa2, Jup, Tns3, Dock4, Akt1, Ptpn6, Hgs, Gsk3b, Trip6, Prkcg, Ptpra, Caskin2, Snca, mt-Co2, Phldb2, Mapk1, Frs2, Map3k14,
Map2k3, Hras, Pebp1, Arhgap32, Axl, Dyrk3, Wasl, Cebpb, Krt7, Plec, Arhgef4, Mapk3, Map2k1, Tkt, Stx4a, Smad2, Stk11, Huwe1, Dapp1, Lpp, Clta, Cyld, Cavin2, Errfi1, Htt,
Sirpa, Crkl, Cdh2, Gprc5a, Slc12a7, Etl4, Tjp2, Scrib, Braf, Egf, Cebpa, Gja1, Cltc, Pik3cd, Pik3ca, Ptpn11, Prkci, Sdc4, Grb2, Mprip, Pak1, Kirrel1, Stat3, Gab1, Eef1a2,
Stat5b, Rac1, Eif4g1, Ctnnal1, Efnb2, Stam2, Bcl2, Tfg, Pgam1, Scamp3, Rps27l, Esyt1, Laptm4a, Pdgfrb, Ctnnd1, Krt17, Iqgap1, Cdk2, Dok2, Csk, Spry4, Rps6ka3, Tnk2, Ptpre, Zpr1,
Socs1, Pdlim4, Erbin, Crim1, Nck2, H3c8, Klf11, Ahnak, Vav2, Tom1l1, Cav2, Sh3gl2, Ptpn12, Lyn, Pygb, Git1, Serpinb3d, Marveld2, Nedd9, Stip1, Rasa1, Eppk1, Cfl1, Elmo2, Creb1,
Tns1, Usp6nl, Krt5, Otud6b, Cblb, Dnm1, Cttn, Sp1, Tnip1, Grb7, Actr3, Baiap2l1, Raf1, Ahcyl1, App, Itch, Prag1, Ap2a1, Itgb1, Flnb, Inppl1, Ptk2b, Smad3, Anxa2, Pttg1ip,
Dock1, Alb, S100a10, Ptk2, Fyn, Tns2, Prkar1a, Eps15, Ptpn1, Ptprk, Eno1b, Ywhaz, Plcg2, Pik3r1, Elf3, Nfkb1, Myh9, Ppp2r3a, Hipk2, Arhgef7, Baiap2, Rps6ka2, Abl2, Ptk6, Ywhab,
Spart, Tns4, Slc25a5, Ppp1r14b, Cblc, Atxn2, Sh2b1, Shb, Arhgap5, Mapk7, Cdh1, Dsg2, Pld1, Hnrnpdl, Eif4ebp1, Spry2, Pik3cg, Gsk3a, Sos2, Phlpp1, Trp53, Mvp, Plekhn1, S100a14, Sh3bgrl,
Dlg3, Ldlr, Pkp4, Epha4, Ptprr, Prkcb, Cdh3, Casp9, Rps6ka5, Map3k4, Arf4, Lck, Snx33, Kit, Stam, Eps8, Anks1, Khdrbs1, Pfn1, Vcl, Tollip, Sdc1, Mpzl1, Dynll1, Sos1,
Erbb3, Tgif1, Sdc3, Mta2, Zfyve16, Pik3r2, Zdhhc5, Pkp2, Stat2, Pxn, Tfrc, Hnrnpa1, Krt8, Cdk5, Ptpn23, Pdlim1, Rin1, Reps2, Pdcd6ip, Plcg1, Prkca, Gsn, Ap2s1, Dcbld2, Ptprf,
Rhoa, Map4k5, Jun, Map2k7, Map3k1, Actb, Vav1, Asap1, Grk2, Prpf4b, Mcf2, Crk, Stat1, Sh3gl3, Ctbp1, Appl2, Afap1l2, Araf, Actn1, Itsn2, Lsr, Jak2, Krt6a, Hnrnpr, Epn1,
Ralgds, Grb14, Nck1, Cysrt1, Mapk14, Krt18, Sri, Ephb2, Map2k5, Cstb, Map3k2, Jund, Aldoa, Ripk1, Cbl, Hat1, Rbck1, Frk, Dyrk1b, Mapk8, Ubash3b, Actn4, Bcar1, Eps15l1, Ralbp1,
Slitrk6, Ephb1, Sdcbp, Slc38a2, Erbb2, Shc1, Atp1a1, Flot1, Ensa, Racgap1, Rgs16, Jak1, Cdk1, Fos, Pik3c2b, Map3k3, Nectin1, Aplp2, Ralb, Spry3, Wbp2, Rab5a, Dyrk1a, Arap1, Vim,
Pkn2, Anxa4, Egfr, S100a11, Myc, Adam9, Elk4, Plscr1, Dyrk4, Epha1, Itga3, Prkcd, Arhgap35, Stat5a, Tom1l2, Sh3kbp1, Pten, Hdac1, Mtor, Dok1, Src, Usp31

Pathway: EGFR1
